microRNA set: Csnk1g1
Species: Mus musculus
Database: miEAA, NPInter mature

microRNAs (12):
mmu-miR-489-3p, mmu-miR-30a-3p, mmu-miR-30d-5p, mmu-miR-384-3p, mmu-miR-30e-3p, mmu-miR-667-3p, mmu-miR-30c-2-3p, mmu-miR-153-3p, mmu-miR-758-3p, mmu-miR-30b-3p, mmu-miR-665-3p, mmu-miR-425-3p
